Gene set: Human Oligo L3-6 OPALIN ENPP6
Species: Homo sapiens
Database: Enrichr library Allen Brain Atlas 10x scRNA 2021
Set type: marker genes of a cell type
Resource: https://portal.brain-map.org/

Up-regulated or higher (171):
LOC105369826, WDFY2, DNM3, LMCD1-AS1, PICALM, VEZF1, WIPF1, ELF2, PWWP2A, SH3D19, STXBP3, RNF141, SMA4, LRRC8D, APLP1, LSS, PTMA, ACER3, PRRG1, GSN, TMEM144, FMNL2, QDPR, TF, SLC22A15,
MYO1E, ELAPOR2, PPP2R2B, TJAP1, ATP8A1, MARCKSL1, S100B, GPM6B, SLF2, ACTN2, RAB30, SNX29, FOXN2, LRRC63, TMCC2, PPP2R5A, CPQ, PHLPP1, SEPTIN10, CRADD, ARHGAP23, MOB3B, MVB12B, LAMP2, HIPK2,
SLC48A1, PPDPF, USP54, ARHGEF10, CTNNA3, FIS1, USP40, ARHGAP21, SLC25A29, KNOP1, LOC101928323, MTMR10, PXK, MAP4K4, CHD7, PIP4K2A, ZFYVE16, FBXO7, STAT2, MBP, MTUS1, IPO13, LANCL1, GNG7, CHRM5,
BAZ2B, CNTN2, STRN, ARHGAP22, FUT8, SILC1, EEIG1, PSEN1, TBC1D12, NPC1, ST6GALNAC3, SPATA6, PKP4, FEZ1, KIF13B, CPEB1, DDX17, CREB5, C1orf122, TTLL7, ENPP6, SEPTIN7, FAM124A, ZDHHC20, DPYSL5,
NT5DC1, DENND5A, SEMA4D, FRYL, XIST, ABTB2, GLDN, CDK18, IQGAP1, RYBP, DNAJB2, SLAIN1, SEPTIN8, PLEKHG1, CPB2-AS1, PRUNE2, ATF7, PLD1, KIF13A, RAD51B, SYPL1, PCSK6, ATG4C, PMP2, LMTK1,
HHATL, CRYAB, TRMT13, HIP1R, PLEKHH1, SLC22A23, SECISBP2L, IFT80, TMEM165, PACS2, COLGALT2, GLUL, PAQR8, PDE8A, ADIPOR2, CD27-AS1, TMEM59, ERBIN, CDK19, POLR2F, STMN4, ZNF708, MAP7, SH3GLB2, MAN2A1,
SLC44A1, SLC25A13, LOC101929595, MEIS1, DNAJC6, WDR20, TP53TG5, INF2, OTUD7B, MOSPD2, PLA2G4C, CPOX, TRIM2, HAPLN2, CLDND1, ABCA2, GLTP, SORT1, AMER2, GAB1, RNF220

Down-regulated or lower (773):
AAK1, AASDH, ABCA5, ABCC5, ABHD18, ABI1, ABI2, ABL2, ACACA, ACAP2, ACBD6, ACTR2, ADAM22, ADK, AEBP2, AFF3, AFG1L, AFTPH, AGO4, AIG1, AKAP11, ALDOA, ALS2, ANKFY1, ANKRD13C,
ANKRD26, ANKRD36, ANKRD36B, ANKRD36C, ANKS1A, ANO10, ANO4, ANXA7, AP2B1, AP2M1, AP3S1, APBA1, APBA2, APC, APOO, ARFGEF2, ARHGAP26, ARHGAP32, ARHGEF9, ARIH1, ARL15, ARMCX4, ARMH3, ARNT2, ASCC1,
ASCC3, ASPH, ASTN1, ASTN2, ASXL3, ATAD1, ATG2B, ATG7, ATP1A1, ATP1B3, ATP2A2, ATP2B1, ATP2C1, ATP5IF1, ATP6V0A1, ATP6V0C, ATP6V1A, ATP6V1H, ATP9A, ATR, ATRN, ATXN10, ATXN7, ATXN7L1, BABAM2,
BCAP29, BCLAF1, BDP1, BEX3, BEX4, BICD1, BICRAL, BMERB1, BMPR1A, BMPR2, BRAF, BRWD3, BTBD10, BTBD8, C11orf58, C2CD5, C5orf24, CAB39, CALM1, CANX, CASK, CCDC66, CCDC92, CCDC93, CCNC,
CCNI, CDC27, CDH2, CDK14, CDK8, CDKL3, CDKL5, CDS2, CELF1, CENATAC, CEP290, CEP57, CEP95, CHCHD3, CHD6, CHM, CKAP5, CKB, CLCN3, CLCN4, CLEC16A, CLOCK, CLSTN1, CLTC, CMIP,
CMSS1, CNNM2, CNOT6L, COA1, COG6, COPG2, COX6A1, CPEB3, CPLANE1, CPSF6, CRBN, CREBRF, CRPPA, CRYZL1, CSMD1, CSNK1G3, CSPP1, CSRNP3, CSTF3, CSTPP1, CTDSPL, CTIF, CTNNA2, CTNNB1, CTNND2,
CUL1, CUL3, CWC27, DAP3, DCAF10, DCAF5, DCAF6, DCLK2, DDX10, DDX24, DENND1A, DENND4A, DENND4C, DENND5B, DGKI, DHX36, DIDO1, DIPK1A, DMXL2, DNAJB14, DNM1L, DOP1A, DPP8, DROSHA, DSTYK,
DTD1, DYNC1H1, DYNC1I1, DYNC2H1, DYNC2I1, DYRK1A, DZIP3, EFR3A, EGLN1, EHBP1, EIF4A2, EIF4G2, ENAH, EP300, EP400, EPRS1, ERC1, ERC2, ESRRG, ESYT2, EVL, EXOC2, EXOC6, EXT1, EXT2,
FAAH2, FAIM2, FAM135A, FAM168A, FAM169A, FAM171B, FAM185A, FAM193A, FAM66A, FARS2, FASTKD1, FBXL17, FBXL2, FBXL20, FBXO11, FBXO42, FBXW7, FER, FNBP4, FOCAD, FOXN3, FOXO3, FTX, FUT9, FYN,
G3BP2, GALNT11, GAPVD1, GDAP1, GFOD1, GFPT1, GLCCI1, GLG1, GLMN, GLS, GMDS, GNAO1, GNAS, GNB1, GOLGA8A, GOLM2, GPI, GPR107, GPR158, GRB2, GRIA3, GRIP1, GRK3, GRM7, GSPT1,
GSTA4, HACD3, HACE1, HCG17, HDAC8, HDAC9, HDGFL3, HECTD1, HELZ, HERC1, HGSNAT, HIRA, HLCS, HLTF, HS2ST1, HSD17B12, HSP90AB1, HSP90B1, HSPA12A, HSPH1, HTT, HUWE1, HYCC2, IARS1, ICA1L,
IDS, IFT172, IMMP2L, INPP4B, INPP5F, IP6K2, IPO9, IQSEC1, IREB2, ITM2B, JAKMIP2, KALRN, KAT6B, KAZN, KCNH1, KDM2B, KDM5B, KDM5C, KHDRBS2, KIAA0825, KIF1A, KIF21A, KIF3A, KIFAP3, KLF12,
KLHDC10, KLHL3, KLHL7, KMT2A, KPNA3, KPNA5, KPNA6, LARGE1, LARP1, LARP1B, LARS1, LDAH, LEMD3, LINC00342, LINC00486, LINC00632, LINC01278, LMBR1, LMBRD1, LMBRD2, LMO7, LOC100506990, LOC101928383, LOC101929485, LOC101929713,
LOC105372733, LOC642776, LOC645513, LONP2, LONRF2, LPIN1, LRPPRC, LRRC28, LRRC37A3, LRRC4B, LRRC4C, LRRC7, LRRC8B, LRRTM4, LTAP1, LYST, MACO1, MAGED1, MAN1A2, MAP2, MAP2K5, MAP3K13, MAP3K4, MAP4K3, MAPK1,
MAPK14, MAPK8, MAPK8IP3, MAPT, MARCHF6, MARK1, MARK3, MAST2, MAST4, MATR3, MBTPS1, MCF2L2, MDGA2, MDH1, MDN1, MECP2, MED13, MED23, MEG3, MFN1, MGAT3, MIB1, MICU1, MICU2, MICU3,
MIR29B2CHG, MLLT10, MLLT3, MNAT1, MORF4L1, MORF4L2, MOSMO, MPHOSPH8, MPHOSPH9, MRTFA, MSH2, MSH3, MSRA, MT-ATP6, MT-CO1, MT-CO2, MT-CO3, MT-CYB, MT-ND4, MTA3, MTMR3, MTR, MYEF2, MYO9A, N4BP1,
NAA16, NAP1L1, NAV3, NBEA, NCKAP1, NCOA2, NCOR1, NDFIP1, NDUFAF2, NDUFB8, NEDD4L, NFASC, NFAT5, NFIB, NFX1, NLGN1, NLGN4X, NNT, NOL10, NPDC1, NPEPPS, NPTN, NR1D2, NR2C1, NR3C2,
NR6A1, NRG2, NSD2, NSD3, NSF, NSMAF, NT5C3A, NTRK2, NUDCD3, NUP160, OAZ1, ODF2L, OGA, OGT, OLA1, OPA1, ORC2, ORC3, ORC4, ORMDL1, OSBP2, OSBPL8, OXCT1, OXR1, PACS1,
PAK1, PANTR1, PAPOLA, PBX1, PCLO, PCMTD1, PCNP, PCNX1, PCNX4, PDE4DIP, PDE5A, PDE7A, PDHX, PDS5B, PDXDC1, PDZD8, PEX3, PGAP1, PHF14, PHF20L1, PI4KA, PIAS1, PIAS2, PIBF1, PIK3CA,
PJA2, PLD3, PLEKHA5, PMS1, POM121C, POU2F1, PPA2, PPFIA2, PPHLN1, PPIG, PPIP5K2, PPM1A, PPM1E, PPM1K, PPM1L, PPP1CB, PPP1R12A, PPP2R5E, PPP3CA, PPP3CB, PPP3CC, PPP3R1, PPP6R2, PREPL, PRKAR1A,
PRKCB, PRKCE, PRKDC, PRKRA, PRNP, PRRC2B, PSAP, PSIP1, PSMC6, PSMG2, PSPC1, PTCD3, PTEN, PTPN4, PTPRA, PTPRE, PTPRJ, PTPRM, PUM1, PUS7L, R3HDM1, R3HDM2, RAB28, RAB3GAP2, RAB6A,
RANBP2, RANBP9, RAPGEF2, RASA2, RASAL2, RB1CC1, RBBP4, RBBP6, RBFOX2, RBM39, RBM41, RBM6, RCHY1, RCN2, REEP5, REPS1, REV1, REV3L, RFX3, RGL1, RGS7, RHOA, RHOT1, RIC3, RIC8B,
RIMS1, RLF, RNF111, RNF149, RNF180, RNGTT, RNLS, RNMT, RNR2, ROCK2, RORA, RPAP2, RPL18, RPL19, RPL30, RPL6, RPRD2, RPS27A, RPS6KA2, RPS6KC1, RPS7, RTN1, RUFY3, RYK, RYR2,
SARAF, SCAF8, SCAI, SCAMP1, SCFD1, SCG5, SCLT1, SCMH1, SCP2, SCYL2, SEC23A, SEC61A2, SEC62, SELENOT, SENP2, SENP5, SEPTIN7P2, SERGEF, SERINC1, SERINC3, SESN3, SETBP1, SETD2, SETD5, SIL1,
SIPA1L1, SIPA1L3, SLAIN2, SLC16A7, SLC23A2, SLC25A12, SLC25A36, SLC35F3, SLC36A4, SLC7A14, SLMAP, SMAP1, SMARCA2, SMCHD1, SMG6, SMYD3, SNAP25, SNAP91, SNAPC3, SNX13, SNX14, SNX27, SOS1, SPAG16, SPCS1,
SPG7, SPIDR, SPIRE1, SRGAP2, SRGAP3, SRSF1, ST3GAL3, ST7, STAG1, STAU2, STOX2, STRBP, STX12, STXBP5, SUB1, SUN1, SUZ12, SUZ12P1, SVIL-AS1, SYNE1, SYNJ1, SYT1, SYT11, SYT14, TAOK3,
TARBP1, TASOR2, TASP1, TATDN3, TBC1D19, TBCK, TCAIM, TCERG1, TCF20, TCF25, TENM4, TERF1, TERF2IP, TFDP2, TFG, TGOLN2, THRAP3, THRB, TLE5, TM9SF2, TMEM106B, TMEM117, TMEM178B, TMEM181, TMEM232,
TMOD2, TNIK, TNKS2, TNPO3, TNRC6C, TOMM20, TP53BP1, TPP2, TRAF3IP2-AS1, TRAK2, TRAPPC6B, TRIM23, TRIM33, TRIM37, TRIM9, TRIO, TRMT11, TRRAP, TSC1, TSC22D1, TSLIG1, TSPAN7, TTBK2, TTC17, TTC19,
TTC21B, TTC28, TTC7B, TUT4, TXNDC16, TXNRD1, UBA1, UBA2, UBAC2, UBAP2, UBE2B, UBE2H, UBE2N, UBE2W, UBE3A, UBE3C, UBE3D, UBN2, UBR2, UBR5, UBXN2B, UBXN7, UCHL1, UIMC1, ULK4,
UNC79, UPF3B, UQCC1, UQCRC2, USP15, USP22, USP24, USP25, USP33, USP9X, VAMP2, VEZT, VPS13D, VPS45, VPS50, VPS53, VWA8, WASF3, WDR17, WDR37, WDR48, WDR70, WWC2, XIAP, XKR6,
XPA, XPO1, YAF2, YARS2, YLPM1, YME1L1, YPEL3, YTHDC2, YWHAB, YWHAG, YWHAZ, ZBTB38, ZC3H12B, ZC3H14, ZDHHC21, ZMYM4, ZMYND11, ZMYND8, ZNF148, ZNF248, ZNF483, ZSWIM5, ZYG11B
